Gene set: microtubule motor activity (GO:0003777)
Species: Caenorhabditis elegans
Database: WormEnrichr library Coexpression Predicted GO Molecular Function 2018
Set type: genes predicted for the term from their co-expression with genes already linked to it

Genes (163):
sma-9, zfp-1, unc-14, shk-1, dop-2, plc-1, ssl-1, tat-3, cfi-1, ceh-44, twk-39, nkcc-1, gcn-2, mgl-3, xbx-1, daf-2, pqn-80, abts-3, phka-1, gbb-1, rrf-3, stn-1, osm-5, glc-3, unc-31,
unc-2, F10E7.9, pde-4, jnk-1, atm-1, ben-1, unc-77, syd-1, let-363, gop-1, ubc-17, unc-13, znfx-1, mec-7, polq-1, tcer-1, toe-1, uso-1, zfh-2, dhc-1, unc-68, nrps-1, tub-2, egl-19, hgap-2,
ift-74, par-3, cls-2, tag-151, prp-8, met-2, cpna-5, kcnl-3, scd-2, M03C11.1, egl-2, sdc-3, mtm-1, slo-1, jmjd-1.2, atl-1, dep-1, tbc-11, unc-16, pac-1, scc-3, pdfr-1, ama-1, egl-30, vab-1,
lgc-26, ccb-1, unc-10, lgc-4, eel-1, unc-80, tag-180, plx-1, acr-2, glr-5, ubr-4, pde-5, clip-1, unc-104, pezo-1, mrp-6, phkb-1, osm-3, unc-103, F46F11.1, gbb-2, cyk-3, ser-3, unc-73, smg-1,
twk-43, magi-1, lin-14, mep-1, pifk-1A, apc-17, glr-1, mec-1, unc-25, exp-2, unc-53, ric-19, aex-3, kvs-2, let-716, T04C9.1, kcnl-1, tbc-8, F10G7.10, trr-1, shl-1, snrp-200, unc-86, par-1, cbp-1,
chk-2, unc-63, cca-1, daf-37, rpm-1, pitp-1, lgc-39, dgk-1, dop-5, tbc-17, trk-1, ckr-2, B0198.3, pde-1, nhl-2, ptp-3, che-3, slo-2, rde-1, lim-4, set-16, sad-1, unc-36, ubr-1, mapk-15,
tbc-18, daf-19, cha-1, vab-10, gar-2, zyg-9, hpo-11, tyra-3, him-1, rin-1, unc-38, marc-5, lrk-1
